# import across plasma membrane

Organism: Rattus norvegicus
Source: Gene Ontology annotations
Aspect: biological process
Evidence codes: IEA electronic annotation; IGI genetic interaction; ISO sequence orthology

The directed movement of some substance from outside of a cell, across the plasma membrane and into the cytosol.

Genes annotated directly (4):
- Tspo2 (translocator protein 2): involved in, IEA; ISO
- Slc6a6 (solute carrier family 6 member 6): involved in, IGI with Nherf1 PMID:29491210
- Slc39a14 (solute carrier family 39 member 14): involved in, IEA; ISO
- Nherf1 (NHERF family PDZ scaffold protein 1): involved in, IGI with Slc6a6 PMID:29491210

Further genes annotated to more specific terms (189):
Abcc1, Abcc9, Acacb, Ace2, Aqp8, Arl6ip5, Asic5, Atp12a, Atp1a1, Atp1a2, Atp1a3, Atp1a4, Atp1b1, Atp1b2, Atp1b3, Atp4a, Atp4b, Cacna1a, Cacna1b, Cacna1c, Cacna1d, Cacna1e, Cacna1f, Cacna1s, Cd2ap,
Cd36, Cd36l1, Cln8, Cltrn, Cnga3, Dhrs7c, Drd1, Enpp1, Fxyd2, Gfap, Grm1, Hcn2, Hcn4, Hnf1a, Kcnd3, Kcne2, Kcnh2, Kcnj1, Kcnj10, Kcnj11, Kcnj12, Kcnj13, Kcnj14, Kcnj15, Kcnj16,
Kcnj2, Kcnj3, Kcnj4, Kcnj5, Kcnj6, Kcnj8, Kcnj9, Kcnk9, Kcnq1, LOC134486712, Lrp2, Lrrc15, Lrrc8a, Lrrc8b, Lrrc8c, Lrrc8e, Naglt1, Nalf1, Nalf2, Ntsr1, Pawr, Pdzk1ip1, Prkcd, Psen1, Rab4b,
Scn5a, Scnn1a, Scnn1b, Scnn1g, Septin7, Sesn2, Sgcb, Shoc2, Slc11a2, Slc12a2, Slc12a6, Slc12a7, Slc15a1, Slc15a2, Slc15a3, Slc15a4, Slc16a2, Slc19a1, Slc1a1, Slc1a2, Slc1a3, Slc1a4, Slc1a5, Slc1a6, Slc22a2,
Slc22a4, Slc24a2, Slc24a4, Slc27a1, Slc27a4, Slc27a5, Slc28a1, Slc2a1, Slc2a10, Slc2a2, Slc2a3, Slc2a4, Slc2a5, Slc2a7, Slc2a9, Slc30a5, Slc30a8, Slc31a1, Slc34a1, Slc36a1, Slc38a1, Slc38a2, Slc38a3, Slc38a4, Slc38a5,
Slc39a10, Slc39a11, Slc39a12, Slc39a2, Slc39a3, Slc39a4, Slc39a5, Slc39a6, Slc39a8, Slc3a2, Slc46a1, Slc46a2, Slc47a1, Slc5a1, Slc5a2, Slc5a4, Slc5a4b, Slc5a6, Slc6a1, Slc6a13, Slc6a14, Slc6a19, Slc6a20a, Slc6a20b, Slc6a5,
Slc6a7, Slc6a9, Slc7a1, Slc7a11, Slc7a2, Slc7a3, Slc7a4, Slc7a5, Slc7a6, Slc7a7, Slc7a8, Slc8a1, Slc8a2, Slc8a3, Slc9a1, Slc9a2, Slc9a3, Slc9a4, Slc9a5, Slc9a6, Slc9a9, Slc9c1, Slc9c2, Steap2, Steap3,
Steap4, Trarg1, Trpm1, Trpm2, Trpm4, Trpv1, Trpv2, Trpv3, Trpv4, Trpv5, Trpv6, Tsc1, Tsc2, Zdhhc7

Identifier: GO:0098739
Parent terms: is a transmembrane transport; is a import into cell
Child terms with annotated genes: long-chain fatty acid import across plasma membrane (7); amino acid import across plasma membrane (47); carbohydrate import across plasma membrane (30); inorganic ion import across plasma membrane (99); oligopeptide import across plasma membrane (5); cyclic-GMP-AMP transmembrane import across plasma membrane (7); nucleoside import across plasma membrane (1); folate import across plasma membrane (3); biotin import across plasma membrane (2)
